WP_NF_KB_SIGNALING_AND_ARTD_FAMILY_MEMBERS
Homo sapiens, MSigDB 2026.2.Hs, WikiPathways

NF kB signaling and ARTD family members

Exact source: WP5527

Members (28):
BTRC, RBX1, RELB, PARP1, TFPI2, TBK1, RIGI, PARP14, ZC3HAV1, MAP3K14, IKBKG, IKBKB, EP300, CREBBP, TIPARP, MAVS, GSK3B, NFKB2, SKP1, PARP10, PARP16, NFKBIA, PARP12, CHUK, ERN1,
CUL1, EIF2AK3, CLDN6
